# Hematopoietic K-562 BTO:0000664 P001674-1

Organism: Homo sapiens
Source: Enrichr library ProteomicsDB 2020
Set type: proteins with high abundance in a cell line or tissue by mass spectrometry
Resource: https://www.proteomicsdb.org/

Genes (291):
ACOT13, MTPN, TUFM, GDPD1, UBR3, RTN2, MPC1, GART, PLCD1, FCER1G, DNAJC9, MAPRE3, CLIC2, RBM23, SKA1, CALB1, SENP6, CMBL, SNCG, SSB, CDC45, TNPO3, ASNS, ANP32A, USP40,
MPC2, FH, NDRG2, TBX3, RAN, KTI12, FERMT3, MPP1, SAMSN1, NGLY1, HBA2, UBE2V1, CRKL, CS, FAH, CUTA, BZW2, PITHD1, FBXO11, PPP2R1B, RAP1GAP, PPME1, TNRC6C, GNB1L, ATP5IF1,
SYAP1, PPT2, TMEM14C, EIF2B1, CTU2, AMOT, XPOT, GAPVD1, FUBP1, XPO7, CHML, CSPP1, ARHGAP39, STAT5A, PGD, ETF1, OAT, TALDO1, RPS6KC1, GLUL, ZC3H6, TIMM44, SAE1, PRKAG1, TAB3,
ESD, DHRS11, GSTO1, KDM6A, ZBTB2, VPS35, TFCP2, DRG1, PPOX, LARP6, LATS1, GCFC2, TIMM50, USP14, FECH, BCCIP, NARF, ENDOG, CLEC3B, RDH13, ACSM3, RTN3, AASDHPPT, HSP90AB1, TUBB,
FHL3, ANP32E, APRT, EMP3, PCMT1, HSP90AA1, RGL2, UBE2L3, MDH2, SNX3, SPTA1, OSBP, ADD2, CENPF, HDDC2, FXR1, MPV17L2, GTSF1, DFFA, CAND2, RHOT2, SUPT6H, NARS1, CA8, NASP,
PCBP2, UBAC1, MAT2A, COQ7, TPCN1, YRDC, LYST, LDHB, MANSC1, EPB41, PSMD5, CACYBP, FEN1, KIF2C, DAZAP1, PPA1, UQCC6, PKLR, SARS1, XPO5, STMN3, FAAP100, PARG, HSPA8, ABCE1,
GDI2, TIMM17B, LIN37, UROD, CAB39, ABHD5, TRIM4, NEB, PARK7, YOD1, TUBA1C, NSUN6, OXNAD1, C9orf43, CKB, PPM1F, CLIC1, HMBS, SBDS, ADAT2, ADH6, UBE2J2, RPRD1B, NEK1, HSPA9,
FAAH2, UFD1, TTC4, LRRC59, PDCD2, ADAT1, PPM1G, TYMS, STARD13, OTUD6B, RAB10, COMT, EPC1, RANBP1, PA2G4, HLCS, PCBP1, UAP1, HSPBP1, PHF12, CASZ1, OLA1, YARS1, HMMR, OIP5,
TK1, LMTK2, ALDH1A2, BLVRB, TNRC18, SIK2, MDH1, SNX9, BARD1, CBFA2T2, AHDC1, STMN1, ATIC, EIF4A1, ITGB8, WARS1, SSBP1, BLVRA, FAM193A, ABCB10, TRAP1, STIP1, PLXNA2, AK2, SREBF2,
EIF1B, ECI1, TPX2, SRM, UBA2, REST, ISYNA1, ENO1, CCNB1, TTC21B, SLC25A21, GTF2IRD1, PRAME, NAP1L4, SERPINB6, DUT, INPP5F, REEP6, KPNB1, HAT1, RILP, RNF5, SNX14, FSCN1, RO60,
NDEL1, PDCD6IP, BCOR, CRADD, NUDC, ANP32B, SNAP29, DNAJB4, PICALM, PAICS, PRDX6, MIMS2, ANK1, BROX, PIK3C2G, GMPS, RIMOC1, SERBP1, MTX1, CISD1, POLI, ARID2, LUC7L2, RCC2, PHF21A,
EVI5, GOT1, STAT5B, PTRH2, ARL15, TBCA, THEM4, VAPA, THUMPD3, PBX2, ANXA7, TRERF1, TARS1, DLD, PRKAB1, PACS2
